GO term: regulation of TORC1 signaling
Species: Danio rerio
Database: Gene Ontology annotations
Description: Any process that modulates the frequency, rate or extent of TORC1 signaling.
Identifier: GO:1903432
Synonyms: regulation of TORC1 signal transduction
Parent terms: is a regulation of TOR signaling
Regulates: regulates TORC1 signaling
Child terms with annotated genes: negative regulation of TORC1 signaling (16); positive regulation of TORC1 signaling (16)
Aspect: biological process
Evidence codes: IEA electronic annotation; IMP mutant phenotype; ISS sequence or structural similarity

Genes annotated directly (3):
- kics2 (KICSTOR subunit 2): acts upstream of or within, IMP PMID:39824192 | involved in, IEA
- samtor (S-adenosylmethionine sensor upstream of mTORC1): involved in, ISS
- smcr8b (Smith-Magenis syndrome chromosome region, candidate 8b): involved in, ISS

Further genes annotated to more specific terms (31):
atm, castor1, depdc5, deptor, gpr137ba, itfg2, lamtor2, lamtor3, lamtor4, mios, otud5a, otud5b, pim2, prkaa1, prkaa2, rnf152, rragcb, rragd, seh1l, sesn1, sesn3, sesn4, si:ch211-250g4.3, si:dkeyp-97e7.9, slc38a9,
stambpl1, tbc1d7, tsc2, waca, wdr24, wdr59
